Phenotype: haploproficient (part 2 of 5)
Species: Saccharomyces cerevisiae S288C
Database: Saccharomyces Genome Database phenotype annotations
Description: The heterozygous diploid displays an increased growth rate relative to a diploid that is homozygous wild type at that locus.
Identifier: APO:0000330
Parent terms: is a fitness
Aspect: observable

Genes whose perturbation gives this phenotype, continued:
- ATG15: null, heterozygous diploid, competitive growth, conditions that mimic Phase I of a batch fermentation (equiv PMID:24040173
- DCC1: null, heterozygous diploid, competitive growth, turbidostat growth in FPM medium, Relative growth score: 0.0037 PMID:22244311
- UFD1: null, heterozygous diploid, competitive growth, turbidostat growth in FPM medium, Relative growth score: 0.0031 PMID:22244311
- RPT3: null, heterozygous diploid, competitive growth, conditions that mimic Phase II of a batch fermentation (equi PMID:24040173
- DEG1 (pseudouridine synthase DEG1): null, heterozygous diploid, competitive growth, turbidostat growth in FPM medium, Relative growth score: 0.0091 PMID:22244311
- TED1 (Ted1p): null, heterozygous diploid, competitive growth, conditions that mimic Phase II of a batch fermentation (equi PMID:24040173
- YIL059C: null, heterozygous diploid, competitive growth, conditions that mimic Phase II of a batch fermentation (equi PMID:24040173
- DPB3: null, heterozygous diploid, competitive growth, conditions that mimic Phase I of a batch fermentation (equiv PMID:24040173
- RTT101: null, heterozygous diploid, competitive growth, turbidostat growth in FPM medium, Relative growth score: 0.003 PMID:22244311
- ALG2: null, heterozygous diploid, competitive growth, turbidostat growth in FPM medium, Relative growth score: 0.0025 PMID:22244311
- YKL111C: null, heterozygous diploid, competitive growth, turbidostat growth in FPM medium, Relative growth score: 0.0061 PMID:22244311
- YOL163W: null, heterozygous diploid, competitive growth, turbidostat growth in FPM medium, Relative growth score: 0.0089 PMID:22244311
- HAL5: null, heterozygous diploid, competitive growth, turbidostat growth in FPM medium, Relative growth score: 0.0039 PMID:22244311
- GRX7: null, heterozygous diploid, competitive growth, turbidostat growth in FPM medium, Relative growth score: 0.0035 PMID:22244311
- LEU4: null, heterozygous diploid, competitive growth, turbidostat growth in FPM medium, Relative growth score: 0.0033 PMID:22244311
- APC9: null, heterozygous diploid, competitive growth, turbidostat growth in FPM medium, Relative growth score: 0.0046 PMID:22244311
- CIN10: null, heterozygous diploid, competitive growth, turbidostat growth in FPM medium, Relative growth score: 0.0044 PMID:22244311
- SLX9: null, heterozygous diploid, competitive growth, turbidostat growth in FPM medium, Relative growth score: 0.0066 PMID:22244311
- POM34: null, heterozygous diploid, competitive growth, turbidostat growth in FPM medium, Relative growth score: 0.0075 PMID:22244311
- SSH1: null, heterozygous diploid, competitive growth, conditions that mimic Phase I of a batch fermentation (equiv PMID:24040173
- ASN1: null, heterozygous diploid, competitive growth, turbidostat growth in FPM medium, Relative growth score: 0.0064 PMID:22244311
- YGL176C: null, heterozygous diploid, competitive growth, conditions that mimic Phase II of a batch fermentation (equi PMID:24040173
- SMD3: null, heterozygous diploid, competitive growth, turbidostat growth in FPM medium, Relative growth score: 0.0058 PMID:22244311
- SNU56 (Snu56p): null, heterozygous diploid, competitive growth, turbidostat growth in FPM medium, Relative growth score: 0.0066 PMID:22244311
- DMA1: null, heterozygous diploid, competitive growth, turbidostat growth in FPM medium, Relative growth score: 0.0092 PMID:22244311
- TGL3: null, heterozygous diploid, competitive growth, turbidostat growth in FPM medium, Relative growth score: 0.0062 PMID:22244311
- RAD61: null, heterozygous diploid, competitive growth, turbidostat growth in FPM medium, Relative growth score: 0.0037 PMID:22244311
- YDR220C: null, heterozygous diploid, competitive growth, turbidostat growth in FPM medium, Relative growth score: 0.0028 PMID:22244311; null, heterozygous diploid, competitive growth, conditions that mimic Phase II of a batch fermentation (equi PMID:24040173
- YPR150W: null, heterozygous diploid, competitive growth, conditions that mimic Phase II of a batch fermentation (equi PMID:24040173
- FMP48: null, heterozygous diploid, competitive growth, turbidostat growth in FPM medium, Relative growth score: 0.0048 PMID:22244311
- MSB1: null, heterozygous diploid, competitive growth, turbidostat growth in FPM medium, Relative growth score: 0.0174 PMID:22244311
- PHR1 (deoxyribodipyrimidine photo-lyase PHR1): null, heterozygous diploid, competitive growth, turbidostat growth in FPM medium, Relative growth score: 0.0061 PMID:22244311
- URA2: null, heterozygous diploid, competitive growth, conditions that mimic Phase I of a batch fermentation (equiv PMID:24040173
- SPO16: null, heterozygous diploid, competitive growth, turbidostat growth in FPM medium, Relative growth score: 0.0038 PMID:22244311
- RSO55: null, heterozygous diploid, competitive growth, turbidostat growth in FPM medium, Relative growth score: 0.0099 PMID:22244311
- NTH1: null, heterozygous diploid, competitive growth, turbidostat growth in FPM medium, Relative growth score: 0.0079 PMID:22244311
- OLE1: null, heterozygous diploid, competitive growth, turbidostat growth in FPM medium, Relative growth score: 0.0034 PMID:22244311
- CSM3: null, heterozygous diploid, competitive growth, turbidostat growth in FPM medium, Relative growth score: 0.0047 PMID:22244311
- ACL1: null, heterozygous diploid, competitive growth, conditions that mimic Phase I of a batch fermentation (equiv PMID:24040173
- YDR215C: null, heterozygous diploid, competitive growth, turbidostat growth in FPM medium, Relative growth score: 0.0077 PMID:22244311
- SHU2: null, heterozygous diploid, competitive growth, turbidostat growth in FPM medium, Relative growth score: 0.0031 PMID:22244311
- TOS6: null, heterozygous diploid, competitive growth, turbidostat growth in FPM medium, Relative growth score: 0.0045 PMID:22244311
- YJR151W-A: null, heterozygous diploid, competitive growth, conditions that mimic Phase II of a batch fermentation (equi PMID:24040173
- MDR1: null, heterozygous diploid, competitive growth, turbidostat growth in FPM medium, Relative growth score: 0.0055 PMID:22244311
- KAP95: null, heterozygous diploid, competitive growth, turbidostat growth in FPM medium, Relative growth score: 0.0046 PMID:22244311
- TAT2 (aromatic amino acid transmembrane transporter TAT2): null, heterozygous diploid, competitive growth, turbidostat growth in FPM medium, Relative growth score: 0.0089 PMID:22244311
- PEX28: null, heterozygous diploid, competitive growth, turbidostat growth in FPM medium, Relative growth score: 0.0031 PMID:22244311
- YPT52: null, heterozygous diploid, competitive growth, conditions that mimic Phase II of a batch fermentation (equi PMID:24040173
- ERV1: null, heterozygous diploid, competitive growth, turbidostat growth in FPM medium, Relative growth score: 0.0072 PMID:22244311; null, heterozygous diploid, competitive growth, conditions that mimic Phase II of a batch fermentation (equi PMID:24040173
- RRN3: null, heterozygous diploid, competitive growth, turbidostat growth in FPM medium, Relative growth score: 0.006 PMID:22244311
- GPI2: null, heterozygous diploid, competitive growth, turbidostat growth in FPM medium, Relative growth score: 0.0033 PMID:22244311
- CKA1: null, heterozygous diploid, competitive growth, conditions that mimic Phase II of a batch fermentation (equi PMID:24040173
- GGA1: null, heterozygous diploid, competitive growth, turbidostat growth in FPM medium, Relative growth score: 0.003 PMID:22244311
- TLD1: null, heterozygous diploid, competitive growth, turbidostat growth in FPM medium, Relative growth score: 0.005 PMID:22244311
- ABF1: null, heterozygous diploid, competitive growth, turbidostat growth in FPM medium, Relative growth score: 0.0042 PMID:22244311
- YDR008C: null, heterozygous diploid, competitive growth, turbidostat growth in FPM medium, Relative growth score: 0.0083 PMID:22244311
- YEA6: null, heterozygous diploid, competitive growth, turbidostat growth in FPM medium, Relative growth score: 0.0107 PMID:22244311
- DBF2: null, heterozygous diploid, competitive growth, turbidostat growth in FPM medium, Relative growth score: 0.004 PMID:22244311
- HSE1: null, heterozygous diploid, competitive growth, turbidostat growth in FPM medium, Relative growth score: 0.0042 PMID:22244311
- MTE1 (Mte1p): null, heterozygous diploid, competitive growth, conditions that mimic Phase II of a batch fermentation (equi PMID:24040173
- YCR050C: null, heterozygous diploid, competitive growth, conditions that mimic Phase I of a batch fermentation (equiv PMID:24040173
- FMP41: null, heterozygous diploid, competitive growth, turbidostat growth in FPM medium, Relative growth score: 0.0059 PMID:22244311
- AHP1: null, heterozygous diploid, competitive growth, turbidostat growth in FPM medium, Relative growth score: 0.0146 PMID:22244311
- GAL10: null, heterozygous diploid, competitive growth, turbidostat growth in FPM medium, Relative growth score: 0.0061 PMID:22244311
- DCI1: null, heterozygous diploid, competitive growth, turbidostat growth in FPM medium, Relative growth score: 0.0079 PMID:22244311
- YNL170W: null, heterozygous diploid, competitive growth, turbidostat growth in FPM medium, Relative growth score: 0.0075 PMID:22244311
- IMP21: null, heterozygous diploid, competitive growth, turbidostat growth in FPM medium, Relative growth score: 0.0044 PMID:22244311
- CRS1: null, heterozygous diploid, competitive growth, turbidostat growth in FPM medium, Relative growth score: 0.0107 PMID:22244311
- YFT2: null, heterozygous diploid, competitive growth, turbidostat growth in FPM medium, Relative growth score: 0.0103 PMID:22244311
- YMD8 (Ymd8p): null, heterozygous diploid, competitive growth, turbidostat growth in FPM medium, Relative growth score: 0.0045 PMID:22244311
- SKI8: null, heterozygous diploid, competitive growth, turbidostat growth in FPM medium, Relative growth score: 0.0047 PMID:22244311
- YHR210C: null, heterozygous diploid, competitive growth, turbidostat growth in FPM medium, Relative growth score: 0.0045 PMID:22244311
- TRP4: null, heterozygous diploid, competitive growth, turbidostat growth in FPM medium, Relative growth score: 0.0119 PMID:22244311
- RKM2: null, heterozygous diploid, competitive growth, turbidostat growth in FPM medium, Relative growth score: 0.004 PMID:22244311
- MUS81: null, heterozygous diploid, competitive growth, turbidostat growth in FPM medium, Relative growth score: 0.0037 PMID:22244311
- YOL029C: null, heterozygous diploid, competitive growth, turbidostat growth in FPM medium, Relative growth score: 0.0069 PMID:22244311
- YLR269C: null, heterozygous diploid, competitive growth, turbidostat growth in FPM medium, Relative growth score: 0.0125 PMID:22244311
- EMG1: null, heterozygous diploid, competitive growth, turbidostat growth in FPM medium, Relative growth score: 0.0056 PMID:22244311
- MTG1: null, heterozygous diploid, competitive growth, turbidostat growth in FPM medium, Relative growth score: 0.0034 PMID:22244311
- YPS3: null, heterozygous diploid, competitive growth, turbidostat growth in FPM medium, Relative growth score: 0.0068 PMID:22244311
- MEP2: null, heterozygous diploid, competitive growth, turbidostat growth in FPM medium, Relative growth score: 0.0072 PMID:22244311
- SWE1: null, heterozygous diploid, competitive growth, turbidostat growth in FPM medium, Relative growth score: 0.0046 PMID:22244311
- BNA7: null, heterozygous diploid, competitive growth, turbidostat growth in FPM medium, Relative growth score: 0.0047 PMID:22244311
- SEC10: null, heterozygous diploid, competitive growth, turbidostat growth in FPM medium, Relative growth score: 0.0022 PMID:22244311
- MFA2: null, heterozygous diploid, competitive growth, turbidostat growth in FPM medium, Relative growth score: 0.0022 PMID:22244311
- ZRC1: null, heterozygous diploid, competitive growth, turbidostat growth in FPM medium, Relative growth score: 0.0053 PMID:22244311
- EPL1: null, heterozygous diploid, competitive growth, turbidostat growth in FPM medium, Relative growth score: 0.0094 PMID:22244311
- RRT12: null, heterozygous diploid, competitive growth, conditions that mimic Phase I of a batch fermentation (equiv PMID:24040173
- ALG9: null, heterozygous diploid, competitive growth, turbidostat growth in FPM medium, Relative growth score: 0.0059 PMID:22244311
- DNL4: null, heterozygous diploid, competitive growth, turbidostat growth in FPM medium, Relative growth score: 0.0043 PMID:22244311
- CTF8: null, heterozygous diploid, competitive growth, turbidostat growth in FPM medium, Relative growth score: 0.0062 PMID:22244311
- MAG2 (RING-type E3 ubiquitin transferase MAG2): null, heterozygous diploid, competitive growth, turbidostat growth in FPM medium, Relative growth score: 0.005 PMID:22244311
- CAF120: null, heterozygous diploid, competitive growth, turbidostat growth in FPM medium, Relative growth score: 0.0076 PMID:22244311
- REE1: null, heterozygous diploid, competitive growth, turbidostat growth in FPM medium, Relative growth score: 0.0033 PMID:22244311
- YPL062W: null, heterozygous diploid, competitive growth, turbidostat growth in FPM medium, Relative growth score: 0.01 PMID:22244311
- HCM1: null, heterozygous diploid, competitive growth, conditions that mimic Phase I of a batch fermentation (equiv PMID:24040173
- GID11: null, heterozygous diploid, competitive growth, turbidostat growth in FPM medium, Relative growth score: 0.0023 PMID:22244311
- URA10: null, heterozygous diploid, competitive growth, turbidostat growth in FPM medium, Relative growth score: 0.0034 PMID:22244311
- IMG2: null, heterozygous diploid, competitive growth, conditions that mimic Phase I of a batch fermentation (equiv PMID:24040173
- HEL1: null, heterozygous diploid, competitive growth, turbidostat growth in FPM medium, Relative growth score: 0.0059 PMID:22244311
- CTA1: null, heterozygous diploid, competitive growth, turbidostat growth in FPM medium, Relative growth score: 0.0054 PMID:22244311
- ERG4 (delta(24(24(1)))-sterol reductase): null, heterozygous diploid, competitive growth, turbidostat growth in FPM medium, Relative growth score: 0.0072 PMID:22244311
- NUP60: null, heterozygous diploid, competitive growth, conditions that mimic Phase II of a batch fermentation (equi PMID:24040173
- GPI14: null, heterozygous diploid, competitive growth, conditions that mimic Phase II of a batch fermentation (equi PMID:24040173
- RPL13B: null, heterozygous diploid, competitive growth, conditions that mimic Phase II of a batch fermentation (equi PMID:24040173
- CNS1: null, heterozygous diploid, competitive growth, turbidostat growth in FPM medium, Relative growth score: 0.0045 PMID:22244311
- NEO1: null, heterozygous diploid, competitive growth, turbidostat growth in FPM medium, Relative growth score: 0.0048 PMID:22244311; null, heterozygous diploid, competitive growth, conditions that mimic Phase I of a batch fermentation (equiv PMID:24040173
- RNH203: null, heterozygous diploid, competitive growth, turbidostat growth in FPM medium, Relative growth score: 0.0104 PMID:22244311
- AVT2: null, heterozygous diploid, competitive growth, turbidostat growth in FPM medium, Relative growth score: 0.0069 PMID:22244311
- PET111: null, heterozygous diploid, competitive growth, turbidostat growth in FPM medium, Relative growth score: 0.0107 PMID:22244311
- YBL073W: null, heterozygous diploid, competitive growth, turbidostat growth in FPM medium, Relative growth score: 0.0058 PMID:22244311
- YCR049C: null, heterozygous diploid, competitive growth, conditions that mimic Phase I of a batch fermentation (equiv PMID:24040173
- WSC3 (Wsc3p): null, heterozygous diploid, competitive growth, turbidostat growth in FPM medium, Relative growth score: 0.0076 PMID:22244311; null, heterozygous diploid, competitive growth, conditions that mimic Phase I of a batch fermentation (equiv PMID:24040173; null, heterozygous diploid, competitive growth, conditions that mimic Phase II of a batch fermentation (equi PMID:24040173
- ATG36: null, heterozygous diploid, competitive growth, turbidostat growth in FPM medium, Relative growth score: 0.0073 PMID:22244311
- APN2: null, heterozygous diploid, competitive growth, turbidostat growth in FPM medium, Relative growth score: 0.0028 PMID:22244311
- YNL193W: null, heterozygous diploid, competitive growth, turbidostat growth in FPM medium, Relative growth score: 0.0083 PMID:22244311
- THR1: null, heterozygous diploid, competitive growth, turbidostat growth in FPM medium, Relative growth score: 0.0028 PMID:22244311
- ARG4: null, heterozygous diploid, competitive growth, turbidostat growth in FPM medium, Relative growth score: 0.0033 PMID:22244311
- DAS1: null, heterozygous diploid, competitive growth, turbidostat growth in FPM medium, Relative growth score: 0.0082 PMID:22244311
- THI74: null, heterozygous diploid, competitive growth, turbidostat growth in FPM medium, Relative growth score: 0.0065 PMID:22244311
- GAT1: null, heterozygous diploid, competitive growth, turbidostat growth in FPM medium, Relative growth score: 0.0057 PMID:22244311
- RKM5: null, heterozygous diploid, competitive growth, turbidostat growth in FPM medium, Relative growth score: 0.006 PMID:22244311
- YBR027C: null, heterozygous diploid, competitive growth, turbidostat growth in FPM medium, Relative growth score: 0.0055 PMID:22244311
- DCN1: null, heterozygous diploid, competitive growth, turbidostat growth in FPM medium, Relative growth score: 0.0035 PMID:22244311
- GLN4: null, heterozygous diploid, competitive growth, turbidostat growth in FPM medium, Relative growth score: 0.0045 PMID:22244311
- SIZ1: null, heterozygous diploid, competitive growth, turbidostat growth in FPM medium, Relative growth score: 0.0057 PMID:22244311
- TUM1: null, heterozygous diploid, competitive growth, turbidostat growth in FPM medium, Relative growth score: 0.0084 PMID:22244311
- GBP2 (single-stranded telomeric DNA-binding/mRNA-binding protein): null, heterozygous diploid, competitive growth, turbidostat growth in FPM medium, Relative growth score: 0.0037 PMID:22244311
- MEU1: null, heterozygous diploid, competitive growth, turbidostat growth in FPM medium, Relative growth score: 0.0041 PMID:22244311
- GIS3 (Gis3p): null, heterozygous diploid, competitive growth, turbidostat growth in FPM medium, Relative growth score: 0.0075 PMID:22244311
- COQ11: null, heterozygous diploid, competitive growth, conditions that mimic Phase I of a batch fermentation (equiv PMID:24040173
- TRM44: null, heterozygous diploid, competitive growth, turbidostat growth in FPM medium, Relative growth score: 0.019 PMID:22244311
- YMR141C: null, heterozygous diploid, competitive growth, turbidostat growth in FPM medium, Relative growth score: 0.0068 PMID:22244311
- ELO1: null, heterozygous diploid, competitive growth, conditions that mimic Phase II of a batch fermentation (equi PMID:24040173
- RPN3: null, heterozygous diploid, competitive growth, conditions that mimic Phase II of a batch fermentation (equi PMID:24040173
- MSC7: null, heterozygous diploid, competitive growth, turbidostat growth in FPM medium, Relative growth score: 0.0053 PMID:22244311
- TAF6: null, heterozygous diploid, competitive growth, turbidostat growth in FPM medium, Relative growth score: 0.0058 PMID:22244311; null, heterozygous diploid, competitive growth, conditions that mimic Phase II of a batch fermentation (equi PMID:24040173
- MSS1: null, heterozygous diploid, competitive growth, turbidostat growth in FPM medium, Relative growth score: 0.0096 PMID:22244311
- YDR042C: null, heterozygous diploid, competitive growth, conditions that mimic Phase II of a batch fermentation (equi PMID:24040173
- FCF1: null, heterozygous diploid, competitive growth, turbidostat growth in FPM medium, Relative growth score: 0.0095 PMID:22244311
- ARR3 (Arr3p): null, heterozygous diploid, competitive growth, turbidostat growth in FPM medium, Relative growth score: 0.002 PMID:22244311
- RSM25: null, heterozygous diploid, competitive growth, conditions that mimic Phase II of a batch fermentation (equi PMID:24040173
- ANT1: null, heterozygous diploid, competitive growth, turbidostat growth in FPM medium, Relative growth score: 0.0049 PMID:22244311
- USE1: null, heterozygous diploid, competitive growth, turbidostat growth in FPM medium, Relative growth score: 0.0084 PMID:22244311
- YBR219C: null, heterozygous diploid, competitive growth, turbidostat growth in FPM medium, Relative growth score: 0.0024 PMID:22244311
- PEX10: null, heterozygous diploid, competitive growth, turbidostat growth in FPM medium, Relative growth score: 0.0144 PMID:22244311
- FMP32: null, heterozygous diploid, competitive growth, turbidostat growth in FPM medium, Relative growth score: 0.0131 PMID:22244311
- THO2: null, heterozygous diploid, competitive growth, turbidostat growth in FPM medium, Relative growth score: 0.0068 PMID:22244311
- UFD2: null, heterozygous diploid, competitive growth, turbidostat growth in FPM medium, Relative growth score: 0.0056 PMID:22244311
- NDL1: null, heterozygous diploid, competitive growth, turbidostat growth in FPM medium, Relative growth score: 0.0052 PMID:22244311
- YGL138C (uncharacterized protein): null, heterozygous diploid, competitive growth, turbidostat growth in FPM medium, Relative growth score: 0.0038 PMID:22244311
- RRT16: null, heterozygous diploid, competitive growth, turbidostat growth in FPM medium, Relative growth score: 0.0039 PMID:22244311
- MRX21 (Mrx21p): null, heterozygous diploid, competitive growth, turbidostat growth in FPM medium, Relative growth score: 0.0049 PMID:22244311
- RUP1: null, heterozygous diploid, competitive growth, turbidostat growth in FPM medium, Relative growth score: 0.0043 PMID:22244311
- SIM1: null, heterozygous diploid, competitive growth, turbidostat growth in FPM medium, Relative growth score: 0.0045 PMID:22244311
- SPH1: null, heterozygous diploid, competitive growth, conditions that mimic Phase I of a batch fermentation (equiv PMID:24040173
- NUP85: null, heterozygous diploid, competitive growth, turbidostat growth in FPM medium, Relative growth score: 0.0032 PMID:22244311
- UPC2: null, heterozygous diploid, competitive growth, turbidostat growth in FPM medium, Relative growth score: 0.0132 PMID:22244311
- YDR274C: null, heterozygous diploid, competitive growth, turbidostat growth in FPM medium, Relative growth score: 0.0112 PMID:22244311
- ERV15: null, heterozygous diploid, competitive growth, turbidostat growth in FPM medium, Relative growth score: 0.0062 PMID:22244311
- FTH1: null, heterozygous diploid, competitive growth, turbidostat growth in FPM medium, Relative growth score: 0.0063 PMID:22244311
- UBC4 (E2 ubiquitin-conjugating protein UBC4): null, heterozygous diploid, competitive growth, conditions that mimic Phase II of a batch fermentation (equi PMID:24040173
- HPC2: null, heterozygous diploid, competitive growth, turbidostat growth in FPM medium, Relative growth score: 0.0095 PMID:22244311
- YBR013C (uncharacterized protein): null, heterozygous diploid, competitive growth, turbidostat growth in FPM medium, Relative growth score: 0.0041 PMID:22244311
- TIM44: null, heterozygous diploid, competitive growth, conditions that mimic Phase II of a batch fermentation (equi PMID:24040173
- MLG1: null, heterozygous diploid, competitive growth, conditions that mimic Phase II of a batch fermentation (equi PMID:24040173
- AIM9: null, heterozygous diploid, competitive growth, turbidostat growth in FPM medium, Relative growth score: 0.0054 PMID:22244311
- YBR209W: null, heterozygous diploid, competitive growth, turbidostat growth in FPM medium, Relative growth score: 0.0086 PMID:22244311
- PPH22: null, heterozygous diploid, competitive growth, turbidostat growth in FPM medium, Relative growth score: 0.0093 PMID:22244311
- TOM20: null, heterozygous diploid, competitive growth, turbidostat growth in FPM medium, Relative growth score: 0.0031 PMID:22244311
- YGK3: null, heterozygous diploid, competitive growth, turbidostat growth in FPM medium, Relative growth score: 0.0072 PMID:22244311
- YML122C: null, heterozygous diploid, competitive growth, conditions that mimic Phase II of a batch fermentation (equi PMID:24040173
- MDM34: null, heterozygous diploid, competitive growth, turbidostat growth in FPM medium, Relative growth score: 0.0033 PMID:22244311
- POS5: null, heterozygous diploid, competitive growth, turbidostat growth in FPM medium, Relative growth score: 0.0144 PMID:22244311
- PWP2: null, heterozygous diploid, competitive growth, turbidostat growth in FPM medium, Relative growth score: 0.0047 PMID:22244311
- TRS65: null, heterozygous diploid, competitive growth, turbidostat growth in FPM medium, Relative growth score: 0.0052 PMID:22244311
- SFH1: null, heterozygous diploid, competitive growth, turbidostat growth in FPM medium, Relative growth score: 0.028 PMID:22244311
- ECI1: null, heterozygous diploid, competitive growth, turbidostat growth in FPM medium, Relative growth score: 0.0036 PMID:22244311; null, heterozygous diploid, competitive growth, conditions that mimic Phase I of a batch fermentation (equiv PMID:24040173
- YOR365C: null, heterozygous diploid, competitive growth, turbidostat growth in FPM medium, Relative growth score: 0.0109 PMID:22244311
- VAC8: null, heterozygous diploid, competitive growth, turbidostat growth in FPM medium, Relative growth score: 0.0052 PMID:22244311
- YDL186W (uncharacterized protein): null, heterozygous diploid, competitive growth, turbidostat growth in FPM medium, Relative growth score: 0.0053 PMID:22244311
- SDS3 (Sds3p): null, heterozygous diploid, competitive growth, turbidostat growth in FPM medium, Relative growth score: 0.004 PMID:22244311; null, heterozygous diploid, competitive growth, conditions that mimic Phase I of a batch fermentation (equiv PMID:24040173; null, heterozygous diploid, competitive growth, conditions that mimic Phase II of a batch fermentation (equi PMID:24040173
- EGH1: null, heterozygous diploid, competitive growth, turbidostat growth in FPM medium, Relative growth score: 0.0029 PMID:22244311
- MTG2 (putative GTPase MTG2): null, heterozygous diploid, competitive growth, turbidostat growth in FPM medium, Relative growth score: 0.0088 PMID:22244311
- RPL2A: null, heterozygous diploid, competitive growth, conditions that mimic Phase II of a batch fermentation (equi PMID:24040173
- RAD54 (DNA-dependent ATPase RAD54): null, heterozygous diploid, competitive growth, turbidostat growth in FPM medium, Relative growth score: 0.0044 PMID:22244311
- NOP9: null, heterozygous diploid, competitive growth, conditions that mimic Phase II of a batch fermentation (equi PMID:24040173
- MUP1: null, heterozygous diploid, competitive growth, turbidostat growth in FPM medium, Relative growth score: 0.004 PMID:22244311
- YNL114C: null, heterozygous diploid, competitive growth, turbidostat growth in FPM medium, Relative growth score: 0.0023 PMID:22244311; null, heterozygous diploid, competitive growth, conditions that mimic Phase II of a batch fermentation (equi PMID:24040173
